Gene list: PMC2390572__F9
Species: Homo sapiens
Database: Harmonizome dataset PFOCR Pathway Figure Associations 2023
Description: MCF10A Pathway 1 affected by TFIIS knockdown (Pathway Figure Optical Character Recognition, )
Study: PMC2390572
Link: https://pfocr.wikipathways.org/figures/PMC2390572__F9.html
Set type: pathway

Genes (20):
- PERP (p53 apoptosis effector related to PMP22)
- BAMBI (BMP and activin membrane bound inhibitor)
- TP53 (tumor protein p53)
- TLE4 (TLE family member 4, transcriptional corepressor)
- ARID4A (AT-rich interaction domain 4A)
- NKX2-8 (NK2 homeobox 8)
- NPDC1 (neural proliferation, differentiation and control 1)
- PPP1R15A (protein phosphatase 1 regulatory subunit 15A)
- SS18 (SS18 subunit of BAF chromatin remodeling complex)
- POLH (DNA polymerase eta)
- IL15 (interleukin 15)
- MYC (MYC proto-oncogene, bHLH transcription factor)
- RBBP7 (RB binding protein 7, chromatin remodeling factor)
- HMGN2 (high mobility group nucleosomal binding domain 2)
- NFIC (nuclear factor I C)
- TNPO2 (transportin 2)
- IFIT3 (interferon induced protein with tetratricopeptide repeats 3)
- GPRC5A (G protein-coupled receptor class C group 5 member A)
- DDX18 (DEAD-box helicase 18)
- CTSW (cathepsin W)
